Organism: Homo sapiens
Source: CellMarker 2.0
Tissue: Heart
Condition: normal

Marker genes (1):
- NLRP3 (NLR family pyrin domain containing 3): experiment (PMID 33748830)

Cell type: Blood cell, Heart
Cell Ontology: CL:0000081
Papers: Genetically determined NLRP3 inflammasome activation associates with systemic inflammation and cardiovascular mortality. European heart journal 2021 (PMID 33748830)
